GO term: response to heat
Species: Arabidopsis thaliana
Database: Gene Ontology annotations
Description: Any process that results in a change in state or activity of a cell or an organism (in terms of movement, secretion, enzyme production, gene expression, etc.) as a result of a heat stimulus, a temperature stimulus above the optimal temperature for that organism.
Identifier: GO:0009408
Parent terms: is a response to stress; is a response to temperature stimulus
Child terms with annotated genes: heat acclimation (69); cellular response to heat (85)
Aspect: biological process
Evidence codes: IBA biological aspect of ancestor; IDA direct assay; IEA electronic annotation; IEP expression pattern; IGI genetic interaction; IMP mutant phenotype

Genes annotated directly (193):
- TIN1: involved in, IEP PMID:41052900
- ALDH5F1: acts upstream of or within, IMP PMID:12740438
- ATHSP22.0: involved in, IEP PMID:7870826; IBA; IEA
- CPN10: acts upstream of or within, IEP PMID:9011092
- HSFA1D: acts upstream of or within, IEP PMID:20229063
- RPN10: acts upstream of or within, IMP PMID:17971041
- PIF3: involved in, IEP PMID:23708772
- XPO1A: involved in, IMP PMID:20345641
- AT5G38820: involved in, IEP PMID:35377091
- RHA1: acts upstream of or within, IEP PMID:18381353
- RECA3: acts upstream of or within, IGI with MSH1 PMID:20139171
- HSP81-3: acts upstream of or within, IMP PMID:20229063
- HSBP: acts upstream of or within, IMP PMID:20388662 | involved in, IEP PMID:20388662
- J3: acts upstream of or within, IMP PMID:33991823 | involved in, IEA
- ANNAT4: acts upstream of or within, IEP PMID:16531057 | involved in, IBA; IEA
- WRKY14: acts upstream of or within, IMP PMID:36155833
- FBH1 (basic helix-loop-helix (bHLH) DNA-binding superfamily protein): involved in, IEP PMID:25246594
- CNGC6: involved in, IDA PMID:34398355
- HSP21: acts upstream of or within, IEP PMID:20229063; IEP PMID:9414549 | involved in, IEP PMID:23922206; IMP PMID:23922206; IEA; IBA
- HSP70T-2: acts upstream of or within, IEP PMID:11402207 | involved in, IEA
- RPT2a: acts upstream of or within, IMP PMID:17971041
- RBOHD: acts upstream of or within, IMP PMID:15923322
- GRXS17: acts upstream of or within, IMP PMID:21515673
- TCP5: acts upstream of or within, IDA PMID:31078552
- AT5G18065 (target of trans acting-siR480/255 protein): involved in, IEP PMID:24728648; IEA
- AT5G36925: involved in, IEP PMID:25593351
- HSC70-1: acts upstream of or within, IEP PMID:11402207 | involved in, IEP PMID:15805473; IMP PMID:18065690; IEA
- APG9: involved in, IEP PMID:35787631
- SCL13: acts upstream of or within, IEP PMID:31358650
- AT3G09440: acts upstream of or within, IEP PMID:11402207 | involved in, IEP PMID:15805473; IEA
- PTAC5: involved in, IMP PMID:23922206
- RAP2.4: acts upstream of or within, IEP PMID:31358650
- CPB: acts upstream of or within, IMP PMID:22794924
- PP7: involved in, IMP PMID:17238907
- ROF1: acts upstream of or within, IMP PMID:19366428
- AT2G27580: acts upstream of or within, IEP PMID:31358650
- GASA5: acts upstream of or within, IMP PMID:21835493
- SGS3: involved in, IEP PMID:30778176; IMP PMID:30778176
- RBOHB (respiratory burst oxidase-like protein): acts upstream of or within, IMP PMID:15923322
- P5CR: acts upstream of or within, IEP PMID:11389757
- GolS1: involved in, IEP PMID:15466240
- VOZ1: involved in, IGI with VOZ2 PMID:23167462
- KU80: acts upstream of or within, IEP PMID:18515112
- BAP1: acts upstream of or within, IEP PMID:17018034
- ABCG25: involved in, IEP PMID:22525244
- HSP70: acts upstream of or within, IEP PMID:11402207; IMP PMID:33991823 | involved in, IEP PMID:15805473; IEA
- CLPB3: acts upstream of or within, IEP PMID:16995899 | involved in, IEA
- BAG6: acts upstream of or within, IEP PMID:16636050
- MTHSC70-2: acts upstream of or within, IEP PMID:11402207
- DDF1: acts upstream of or within, IMP PMID:21421412
- cpHsc70-1: acts upstream of or within, IEP PMID:30927692
- ATCHR12: acts upstream of or within, IMP PMID:17605754
- HSF4: acts upstream of or within, IEP PMID:9645433
- CCA1: involved in, IEP PMID:25246594
- AT1G07400: involved in, IEP PMID:21730198; IBA
- PEN3: acts upstream of or within, IEP PMID:31358650
- AT4G28140: acts upstream of or within, IEP PMID:31358650
- LOS4 (P-loop containing nucleoside triphosphate hydrolases superfamily protein): acts upstream of or within, IMP PMID:15598798
- ANNAT3: acts upstream of or within, IEP PMID:16531057 | involved in, IBA; IEA
- Fes1A: acts upstream of or within, IMP PMID:20536787
- WRKY33: acts upstream of or within, IEP PMID:18839316
- HSP90.1: acts upstream of or within, IEP PMID:16668895
- SMP1: acts upstream of or within, IMP PMID:22837651 | involved in, IMP PMID:20870712
- XTH31: involved in, IEP PMID:35787631
- HSP17.4: acts upstream of or within, IEP PMID:8883386 | involved in, IBA
- ERD2: acts upstream of or within, IEP PMID:11402207 | involved in, IEA
- AR192: acts upstream of or within, IEP PMID:22128139
- BBX17: acts upstream of or within, IEP PMID:31358650
- SUMO2: acts upstream of or within, IEP PMID:17644626 | involved in, IEA
- CYT1: acts upstream of or within, IMP PMID:15923322
- BIP1: acts upstream of or within, IEP PMID:8888624 | involved in, IEA
- DREB2A: acts upstream of or within, IMP PMID:17030801 | involved in, IDA PMID:25490919
- AT1G59860: involved in, IEP PMID:11576425; IBA
- MBF1C: acts upstream of or within, IEP PMID:15451167
- BZIP28 (Basic-leucine zipper (bZIP) transcription factor family protein): acts upstream of or within, IEP PMID:18849477; IMP PMID:18849477
- TCH4: acts upstream of or within, IEP PMID:2302732
- EIN2: acts upstream of or within, IMP PMID:15923322
- AT3G03773: involved in, IEP PMID:20349287
- AT4G35987: involved in, IMP PMID:24285794
- GLYI4: involved in, IEP PMID:21213008
- CHL: involved in, IMP PMID:23837879
- ABA3: acts upstream of or within, IMP PMID:15923322
- MYBR1: acts upstream of or within, IEP PMID:31358650
- ANNAT8: acts upstream of or within, IEP PMID:16531057 | involved in, IBA; IEA
- COR47: acts upstream of or within, IEP PMID:31358650
- HSP60: acts upstream of or within, IEP PMID:1349837
- AT3G07660: involved in, IDA PMID:40360668
- HSA32: acts upstream of or within, IEP PMID:16500991 | involved in, IDA PMID:23073024
- NRP1: acts upstream of or within, IEP PMID:20016941; IMP PMID:20016941 | involved in, IEA
- VTC2: acts upstream of or within, IMP PMID:15923322
- GSH1: acts upstream of or within, IMP PMID:15923322
- HSFA2: acts upstream of or within, IEP PMID:15247379; IEP PMID:20089772 | involved in, IEP PMID:30778176
- AT-HSFA7B: acts upstream of or within, IEP PMID:15247379 | involved in, IEP PMID:37919897; IEA
- AT1G36390: acts upstream of or within, IEP PMID:30927692
- AT1G51670: involved in, IEP PMID:24728648; IEA
- SUMO1: acts upstream of or within, IEP PMID:17644626 | involved in, IEA
- S6K2: acts upstream of or within, IEP PMID:9528776
- HIT1: acts upstream of or within, IMP PMID:16408208
- Hsp70b (heat shock protein 70B): acts upstream of or within, IEP PMID:11402207 | involved in, IEP PMID:15805473; IEA
- AT3G53990: acts upstream of or within, IMP PMID:26734042
- AT5G19730: involved in, IEP PMID:35265095
- ZF14: involved in, IEP PMID:22150160
- NF-YB3: acts upstream of or within, IMP PMID:31123093 | involved in, IDA PMID:25490919; IEP PMID:25490919
- GAPC1: acts upstream of or within, IEP PMID:8278495 | involved in, IMP PMID:32651385
- EML2: involved in, IEP PMID:21830950
- NF-YC10: involved in, IDA PMID:25490919; IEP (happens during seedling development) PMID:25490919; IMP PMID:25490919; IMP PMID:32651385
- ETR1: acts upstream of or within, IMP PMID:15923322
- HFR1 (basic helix-loop-helix (bHLH) DNA-binding superfamily protein): involved in, IEP PMID:23708772
- TCH2: acts upstream of or within, IEP PMID:1373491; IEP PMID:16113225
- AT4G29760: involved in, IEP PMID:24728648; IEA
- PIL5: involved in, IEP PMID:23708772
- ANNAT2: acts upstream of or within, IEP PMID:16531057 | involved in, IBA; IEA
- HSP101: acts upstream of or within, IMP PMID:15923322; IMP PMID:18047473; IEP PMID:20229063; IEP PMID:7866032 | involved in, IEA
- NF-YB11: involved in, IEP PMID:25490919
- PGK: involved in, IEP PMID:17085506; IEP PMID:18055584
- GAPC2: involved in, IMP PMID:32651385
- UVH6: acts upstream of or within, IMP PMID:15923322; IMP PMID:9414549
- AT4G13550 (putative triglyceride lipase): acts upstream of or within, IMP PMID:29967047
- PHYB: involved in, IMP PMID:36401805
- AT5G18040: involved in, IEP PMID:24728648; IEA
- NF-YB7: involved in, IEP PMID:25490919
- cpHsc70-2: acts upstream of or within, IEP PMID:11402207 | involved in, IEA
- Hsp70-2: acts upstream of or within, IEP PMID:11402207 | involved in, IEP PMID:15805473; IEA
- AT5G36920: involved in, IEP PMID:25593351
- AT3G07930: acts upstream of or within, IMP PMID:35061303
- MSH1: acts upstream of or within, IGI with RECA3 PMID:20139171
- SGT1B (phosphatase-like protein): involved in, IMP PMID:18065690
- BIP2: acts upstream of or within, IDA PMID:8888624 | involved in, IEA
- ANNAT1: acts upstream of or within, IEP PMID:16531057 | involved in, IBA; IEA
- RPN12a: acts upstream of or within, IMP PMID:17971041
- APX1: acts upstream of or within, IEP PMID:9808745
- HSF3: acts upstream of or within, IEP PMID:20229063; IMP PMID:9645433
- CRL1: acts upstream of or within, IEP PMID:11166433
- AT4G29770: acts upstream of or within, IMP PMID:24728648 | involved in, IEP PMID:24728648; IEA
- PIF4: involved in, IEP PMID:23708772
- AT1G11660: acts upstream of or within, IMP PMID:30426513
- RHL41: acts upstream of or within, IEP PMID:16183833; IMP PMID:16183833
- NF-YA2: involved in, IDA PMID:25490919
- AT1G32583 (tapetum determinant protein): acts upstream of or within, IEP PMID:23063528
- NPQ1: acts upstream of or within, IMP PMID:15923322
- HSFA3: acts upstream of or within, IEP PMID:17999647
- EMB1135: involved in, IDA PMID:27680998
- ANNAT7: acts upstream of or within, IEP PMID:16531057 | involved in, IBA; IEA
- KU70: acts upstream of or within, IEP PMID:18515112
- NPR1 (regulatory protein (NPR1)): acts upstream of or within, IMP PMID:15923322
- SR1: involved in, IEP PMID:25058458
- HKL3: acts upstream of or within, IEP PMID:17234224
- AT5G10010: involved in, IDA PMID:25329561
- AT4G02450 (HSP20-like chaperones superfamily protein): involved in, IEP PMID:20349287; IEA
- ABA2: acts upstream of or within, IMP PMID:15923322
- HSP91: acts upstream of or within, IEP PMID:8706819
- CR88: acts upstream of or within, IEP PMID:12943545
- TRX3: involved in, IMP PMID:19339505
- HSP17.6II: involved in, IEP PMID:11576425; IBA
- AT4G20350 (oxidoreductase): involved in, IMP PMID:32933187
- TIL: acts upstream of or within, IMP PMID:19302169 | involved in, IEP PMID:15047901; IMP PMID:23837879
- BOB1: acts upstream of or within, IEP PMID:19571304; IMP PMID:19571304
- XBAT31: acts upstream of or within, IEP PMID:33962946 | involved in, IBA
- LBD31: involved in, IEP PMID:41385636
- MDO1: acts upstream of or within, IMP PMID:27609839
- HSF1: acts upstream of or within, IEP PMID:20229063; IEP PMID:7948881
- AT4G27720: involved in, IEP PMID:35787631
- AT5G01290: involved in, IDA PMID:39373148
- AT3G23540: involved in, IEP PMID:35787631
- AT4G29520: acts upstream of or within, IDA PMID:30981503
- ABI1: acts upstream of or within, IMP PMID:15923322
- AT3G47020: acts upstream of or within, IEP PMID:30778176 | involved in, IEP PMID:30778176; IMP PMID:30778176
- ABI2: acts upstream of or within, IMP PMID:15923322
- ANN5: acts upstream of or within, IEP PMID:16531057 | involved in, IBA; IEA
- AT1G52560: involved in, IEA; IBA
- HSFA7A: acts upstream of or within, IEP PMID:15247379 | involved in, IEP PMID:37919897; IEA
- AT2G19540: involved in, IEP PMID:25358503
- POM1: acts upstream of or within, IMP PMID:10760305
- ATERDJ3A: acts upstream of or within, IMP PMID:18980646 | involved in, IBA
- AT5G37670: involved in, IEP PMID:16531488; IBA; IEA
- E13L3 (glucan endo-1,3-beta-glucosidase-like protein 3): involved in, IEP PMID:19223515
- FBP7: acts upstream of or within, IMP PMID:17240087
- BIP3: acts upstream of or within, IDA PMID:8888624 | involved in, IEA
- ARA4: acts upstream of or within, IEP PMID:8676856
- REF6: involved in, IEP PMID:30778176; IMP PMID:30778176
- ABA1: acts upstream of or within, IMP PMID:15923322
- FTSH11 (FTSH protease 11): acts upstream of or within, IMP PMID:16972866
- HDA15 (histone deacetylase 15): involved in, IMP PMID:31400169
- TFIIS: involved in, IEP PMID:35100405
- AT5G51190: acts upstream of or within, IEP PMID:32185689
- RMV1: acts upstream of or within, IMP PMID:27541077
- AT1G68820: acts upstream of or within, IDA PMID:32825569
- SDC: involved in, IDA PMID:25411840
- ABCG40: involved in, IEP PMID:22525244
- UVH3: acts upstream of or within, IMP PMID:15923322
- HSP81-2: acts upstream of or within, IEP PMID:16668895
- NF-YB1: involved in, IEP PMID:25490919
- ANN6 (annexin 6): acts upstream of or within, IEP PMID:16531057 | involved in, IBA; IEA

Genes annotated directly: involved in, IEA (11):
- AT1G13930 (oleosin-B3-like protein)
- AT1G48180 (target of trans acting-siR480/255 protein)
- AT1G80030 (Molecular chaperone Hsp40/DnaJ family protein)
- AT2G22360 (DNAJ heat shock family protein)
- AT3G17830 (Molecular chaperone Hsp40/DnaJ family protein)
- AT4G16660 (heat shock protein 70 (Hsp 70) family protein)
- AT4G39960 (Molecular chaperone Hsp40/DnaJ family protein)
- ATJ1 (DNAJ heat shock family protein)
- CLPB4 (casein lytic proteinase B4)
- GFA2 (gametophytic factor 2)
- J2 (DNAJ homologue 2)

Genes annotated directly: involved in, IBA (7):
- AT1G53540 (HSP20-like chaperones superfamily protein)
- AT2G19310 (HSP20-like chaperones superfamily protein)
- AT1G54050 (HSP20-like chaperones superfamily protein)
- AT4G21870 (HSP20-like chaperones superfamily protein)
- AT2G29500 (HSP20-like chaperones superfamily protein)
- HSP18.2 (heat shock protein 18.2)
- HSP17.6A (heat shock protein 17.6A)

Shown not to apply (9):
- AT5G21280 (hydroxyproline-rich glycoprotein family protein): involved in, IEP PMID:31250033
- BAG4 (BCL-2-associated athanogene 4): involved in, IEP PMID:16636050
- cpHsc70-1 : involved in, IEP PMID:11402207
- CTL2 (chitinase-like protein): involved in, IMP PMID:10760305
- HSP81-3 : involved in, IEP PMID:7697294
- mtHsc70-1 (mitochondrial heat shock protein 70-1): involved in, IEP PMID:11402207
- RTM2 (HSP20-like chaperones superfamily protein): involved in, IEP PMID:10760245
- TAP46 (2A phosphatase associated protein of 46 kD): involved in, IEP PMID:10517853
- UBC4 (ubiquitin conjugating enzyme 4): involved in, IDA PMID:8790283

Further genes annotated to more specific terms (96):
- AT5G19350 (RNA-binding (RRM/RBD/RNP motifs) family protein)
- WRKY26 (WRKY DNA-binding protein 26)
- AT1G73130 (mucin)
- SAR1
- AT1G54400 (HSP20-like chaperones superfamily protein)
- ELIP1 (Chlorophyll A-B binding family protein)
- AT2G40350 (Integrase-type DNA-binding superfamily protein)
- ELIP2 (Chlorophyll A-B binding family protein)
- AT1G80510 (Transmembrane amino acid transporter family protein)
- AT5G18450 (Integrase-type DNA-binding superfamily protein)
- Tudor2 (TUDOR-SN protein 2)
- HSF A4A (heat shock transcription factor A4A)
- AT3G26020 (Protein phosphatase 2A regulatory B subunit family protein)
- AT1G33910 (P-loop containing nucleoside triphosphate hydrolases superfamily protein)
- AT1G76780 (HSP20-like chaperones superfamily protein)
- SKP2B (RNI-like superfamily protein)
- CEST (death domain associated protein)
- AT3G10680 (HSP20-like chaperones superfamily protein)
- Hsp89.1 (HEAT SHOCK PROTEIN 89.1)
- AT1G01940 (Cyclophilin-like peptidyl-prolyl cis-trans isomerase family protein)
- AT3G56740 (Ubiquitin-associated (UBA) protein)
- XRN4 (exoribonuclease 4)
- AT1G76770 (HSP20-like chaperones superfamily protein)
- AT1G20220 (Alba DNA/RNA-binding protein)
- AT1G33890 (Avirulence induced gene (AIG1) family protein)
- LARP1a (LA RNA-binding protein)
- AT1G17780 (uncharacterized protein)
- RAP2.6 (uncharacterized protein)
- LAP1 (Cytosol aminopeptidase family protein)
- Tudor1 (TUDOR-SN protein 1)
- AT1G54280 (ATPase E1-E2 type family protein / haloacid dehalogenase-like hydrolase family protein)
- HSFA6B (heat shock transcription factor A6B)
- CDSP32 (chloroplastic drought-induced stress protein of 32 kD)
- PIFI (post-illumination chlorophyll fluorescence increase)
- BAG7 (BCL-2-associated athanogene 7)
- AT1G33900 (P-loop containing nucleoside triphosphate hydrolases superfamily protein)
- BBX18 (B-box zinc finger family protein)
- SIZ1 (DNA-binding protein with MIZ/SP-RING zinc finger, PHD-finger and SAP domain-containing protein)
- CYP71B2 (cytochrome P450, family 71, subfamily B, polypeptide 2)
- RBP47B (RNA-binding protein 47B)
- DREB2C (Integrase-type DNA-binding superfamily protein)
- HSFA1E (heat shock transcription factor A1E)
- RBP47C' (RNA-binding protein 47C')
- TDX (tetraticopeptide domain-containing thioredoxin)
- AT1G19340 (Methyltransferase MT-A70 family protein)
- Hsp81.4 (HEAT SHOCK PROTEIN 81.4)
- AT4G18870 (E2F/DP family winged-helix DNA-binding domain-containing protein)
- AT5G13590 (uncharacterized protein)
- AT1G33270 (Acyl transferase/acyl hydrolase/lysophospholipase superfamily protein)
- SAP10 (stress-associated protein 10)
- AT2G16575 (mucin)
- AT1G11270 (F-box and associated interaction domains-containing protein)
- HSFA9 (heat shock transcription factor A9)
- AT1G75490 (Integrase-type DNA-binding superfamily protein)
- RBP47C (RNA-binding protein 47C)
- AT1G33880 (Avirulence induced gene (AIG1) family protein)
- AT4G17250 (uncharacterized protein)
- Hop3 (stress-inducible protein)
- EMB1241 (Co-chaperone GrpE family protein)
- DEG14 (Trypsin family protein with PDZ domain-containing protein)
- PLC9 (phosphatidylinositol-speciwc phospholipase C9)
- DREB26 (Integrase-type DNA-binding superfamily protein)
- HOT5 (GroES-like zinc-binding dehydrogenase family protein)
- AT1G76010 (Alba DNA/RNA-binding protein)
- CYS1 (cystatin-1)
- CP12-2 (CP12 domain-containing protein 2)
- AT5G46170 (F-box family protein)
- HSFA8 (heat shock transcription factor A8)
- HSFC1 (heat shock transcription factor C1)
- ER
- AT5G47550 (Cystatin/monellin superfamily protein)
- AT1G33930 (P-loop containing nucleoside triphosphate hydrolases superfamily protein)
- AT2G41160 (Ubiquitin-associated (UBA) protein)
- AT5G51740 (Peptidase family M48 family protein)
- AT-HSFA5 (winged-helix DNA-binding transcription factor family protein)
- CLPB2 (casein lytic proteinase B2)
- HSFA6A (heat shock transcription factor A6A)
- AT2G27140 (HSP20-like chaperones superfamily protein)
- DREB19 (Integrase-type DNA-binding superfamily protein)
- AT5G64910 (Serine/Threonine-kinase)
- CRK1 (CDPK-related kinase 1)
- AT5G20970 (HSP20-like chaperones superfamily protein)
- COR15A (cold-regulated 15a)
- CMT2 (chromomethylase 2)
- AT3G07030 (Alba DNA/RNA-binding protein)
- WRKY25 (WRKY DNA-binding protein 25)
- RBP47A (RNA-binding protein 47A)
- EBP (ethylene-responsive element binding protein)
- RHS13 (root hair specific 13)
- RCF3 (RNA-binding KH domain-containing protein)
- AT5G48570 (FKBP-type peptidyl-prolyl cis-trans isomerase family protein)
- CP12-3 (CP12 domain-containing protein 3)
- FP6 (farnesylated protein 6)
- LAP2 (Cytosol aminopeptidase family protein)
- AT1G66080 (hikeshi-like protein)
- DREB2B (DRE/CRT-binding protein 2B)
